ADP-ribose diphosphatase activity
Escherichia coli K-12, Gene Ontology annotations

Catalysis of the reaction: ADP-ribose + H2O = AMP + D-ribose 5-phosphate.

Identifier: GO:0047631
Synonyms: adenosine diphosphoribose pyrophosphatase activity; ADPR-PPase activity
Parent terms: is a pyrophosphatase activity
Aspect: molecular function
Evidence codes: IDA direct assay; IEA electronic annotation

Genes annotated directly (2):
- nudE (ADP-sugar diphosphatase NudE): enables, IEA
- nudF (ADP-sugar pyrophosphatase): enables, IDA PMID:10542272; IEA
